# PID_S1P_META_PATHWAY

Organism: Rattus norvegicus
Source: MSigDB C2, Enrichment Map gene sets
Note: members projected from human orthologs

Genes (21):
Sgpl1, Abcc1, S1pr2, Sgpp1, Gna14, S1pr4, Sphk1, Gnai2, Gnai3, Gnaz, S1pr3, Gna15, Gna11, Gna12, Gna13, S1pr5, Gnao1, Gnai1, S1pr1, Sphk2, Gnaq
